Gene set: carotid artery stenosis
Species: Homo sapiens
Database: Harmonizome dataset GAD Gene-Disease Associations
Description: disease cluster belonging to disease group cardiovascular (Genetic Association Database)
Set type: disease
Association: gene-disease associations curated from genetic association studies
Measurement: genetic association by data aggregation from genome-wide association and other genetic association studies

Genes (11):
AGT AGTR1 CCR2 HGF LIPC MMP1 MMP3 MTHFR NOS3 SERPINE1 TAGLN
